Gene set: 4 iron, 4 sulfur cluster binding (GO:0051539)
Species: Caenorhabditis elegans
Database: WormEnrichr library Coexpression Predicted GO Molecular Function 2018
Set type: genes predicted for the term from their co-expression with genes already linked to it

Genes (132):
abce-1, abhd-3.1, acl-2, alh-1, alh-3, alh-6, atad-3, bca-2, C25H3.3, C34C12.8, C49H3.4, cblc-1, clh-6, coa-6, coq-8, cps-6, cri-3, csr-1, cyn-7, daf-31, daf-41, dhgd-1, dhod-1, dis-3, ears-1,
ech-5, ech-6, eelo-2, eif-3.C, emb-8, erfa-1, erfa-3, etfa-1, F09E5.3, F25B4.7, F45G2.9, fars-1, fars-2, fars-3, fce-1, fdps-1, fkb-6, gars-1, gcst-1, gly-3, gmps-1, gpcp-2, gst-36, gsy-1, gta-1,
H20J04.9, hach-1, hipr-1, hmgr-1, hrg-4, hsp-6, iars-1, iars-2, ipgm-1, ipla-1, ivd-1, K07C5.2, kat-1, kdin-1, kin-14, lars-2, lpin-1, M04B2.4, mak-1, mcat-1, mdh-1, mdh-2, mek-2, mpc-1, mpc-2,
mppa-1, mppb-1, mrpl-11, mrpl-16, mrpl-39, mrps-7, mtrr-1, mtss-1, natb-1, nduf-9, nmrk-1, nstp-1, oxy-4, pars-1, pas-1, pas-2, pas-4, pas-7, pbs-4, pcs-1, pgk-1, phkg-1, pigq-1, prde-1, prmt-5,
psme-3, pyk-1, qns-1, rab-6.1, rpac-19, rpc-25, rpl-13A, sars-2, sart-3, sod-2, spg-7, spl-1, sqv-4, T04A8.7, T05H10.1, T10F2.2, tars-1, timm-23, tin-13, tpi-1, tufm-1, tufm-2, upp-1, vars-1, vps-26,
wah-1, wars-1, wrn-1, Y22D7AL.10, Y48G8AL.15, Y54E10A.11, zipt-15
